# lysine-acetylated histone binding (GO:0070577)

Organism: Homo sapiens
Source: miEAA, GO Annotations indirect mature

microRNAs (577):
hsa-let-7a-5p hsa-let-7b-5p hsa-let-7c-5p hsa-let-7d-5p hsa-let-7e-5p hsa-miR-1-3p hsa-miR-103a-3p hsa-miR-105-5p hsa-miR-106a-3p hsa-miR-106a-5p hsa-miR-106b-5p hsa-miR-107 hsa-miR-10b-5p hsa-miR-1178-5p hsa-miR-1180-3p hsa-miR-1183 hsa-miR-1202 hsa-miR-1207-3p hsa-miR-1207-5p hsa-miR-1225-3p hsa-miR-1227-3p hsa-miR-1228-3p hsa-miR-1229-3p hsa-miR-1233-5p hsa-miR-1237-3p
hsa-miR-124-3p hsa-miR-1245b-5p hsa-miR-1249-5p hsa-miR-1250-3p hsa-miR-125a-5p hsa-miR-1260a hsa-miR-1260b hsa-miR-1266-5p hsa-miR-1269a hsa-miR-1269b hsa-miR-1273h-5p hsa-miR-1277-5p hsa-miR-128-1-5p hsa-miR-128-2-5p hsa-miR-129-1-3p hsa-miR-129-2-3p hsa-miR-129-5p hsa-miR-1292-3p hsa-miR-1293 hsa-miR-1296-3p hsa-miR-1296-5p hsa-miR-1301-3p hsa-miR-1303 hsa-miR-1306-5p hsa-miR-130b-5p
hsa-miR-1321 hsa-miR-1343-5p hsa-miR-139-5p hsa-miR-141-3p hsa-miR-142-3p hsa-miR-143-3p hsa-miR-144-5p hsa-miR-1468-3p hsa-miR-146a-3p hsa-miR-147b-3p hsa-miR-149-3p hsa-miR-150-5p hsa-miR-1538 hsa-miR-154-3p hsa-miR-155-3p hsa-miR-155-5p hsa-miR-15a-5p hsa-miR-15b-5p hsa-miR-16-5p hsa-miR-17-5p hsa-miR-181a-5p hsa-miR-181b-5p hsa-miR-181c-5p hsa-miR-181d-3p hsa-miR-181d-5p
hsa-miR-1827 hsa-miR-183-3p hsa-miR-184 hsa-miR-185-3p hsa-miR-186-3p hsa-miR-186-5p hsa-miR-188-3p hsa-miR-18a-5p hsa-miR-1909-3p hsa-miR-190a-3p hsa-miR-1910-3p hsa-miR-1911-3p hsa-miR-192-5p hsa-miR-193a-3p hsa-miR-193b-3p hsa-miR-194-3p hsa-miR-195-5p hsa-miR-198 hsa-miR-199a-3p hsa-miR-199b-3p hsa-miR-19a-3p hsa-miR-19b-3p hsa-miR-200a-3p hsa-miR-200b-3p hsa-miR-200c-3p
hsa-miR-204-5p hsa-miR-205-3p hsa-miR-2052 hsa-miR-20a-5p hsa-miR-20b-3p hsa-miR-20b-5p hsa-miR-21-5p hsa-miR-211-3p hsa-miR-211-5p hsa-miR-2110 hsa-miR-214-5p hsa-miR-215-5p hsa-miR-218-5p hsa-miR-222-3p hsa-miR-223-3p hsa-miR-223-5p hsa-miR-2278 hsa-miR-2355-5p hsa-miR-23a-3p hsa-miR-24-3p hsa-miR-2467-5p hsa-miR-2682-5p hsa-miR-26a-1-3p hsa-miR-26a-2-3p hsa-miR-26b-5p
hsa-miR-27a-3p hsa-miR-27b-3p hsa-miR-296-3p hsa-miR-300 hsa-miR-301a-5p hsa-miR-301b-5p hsa-miR-302c-3p hsa-miR-302c-5p hsa-miR-3065-5p hsa-miR-30a-3p hsa-miR-30a-5p hsa-miR-30b-3p hsa-miR-30b-5p hsa-miR-30c-1-3p hsa-miR-30c-2-3p hsa-miR-30c-5p hsa-miR-30d-3p hsa-miR-30d-5p hsa-miR-30e-3p hsa-miR-30e-5p hsa-miR-3121-5p hsa-miR-3124-3p hsa-miR-3126-3p hsa-miR-3126-5p hsa-miR-3127-5p
hsa-miR-3128 hsa-miR-3129-5p hsa-miR-3131 hsa-miR-3133 hsa-miR-3136-5p hsa-miR-3140-3p hsa-miR-3142 hsa-miR-3143 hsa-miR-3144-3p hsa-miR-3144-5p hsa-miR-3148 hsa-miR-3150a-3p hsa-miR-3153 hsa-miR-3156-3p hsa-miR-3157-5p hsa-miR-3163 hsa-miR-3166 hsa-miR-3175 hsa-miR-3178 hsa-miR-3182 hsa-miR-3184-5p hsa-miR-3188 hsa-miR-3192-5p hsa-miR-3194-5p hsa-miR-320a-3p
hsa-miR-320b hsa-miR-328-3p hsa-miR-329-3p hsa-miR-330-3p hsa-miR-335-5p hsa-miR-33a-3p hsa-miR-342-5p hsa-miR-34a-5p hsa-miR-34b-5p hsa-miR-34c-5p hsa-miR-3613-3p hsa-miR-3616-3p hsa-miR-3616-5p hsa-miR-362-3p hsa-miR-363-5p hsa-miR-3652 hsa-miR-3658 hsa-miR-3660 hsa-miR-3680-3p hsa-miR-3685 hsa-miR-3688-3p hsa-miR-3689a-3p hsa-miR-3689b-3p hsa-miR-3689c hsa-miR-3691-3p
hsa-miR-3714 hsa-miR-374a-5p hsa-miR-374b-5p hsa-miR-375-3p hsa-miR-379-3p hsa-miR-380-3p hsa-miR-381-3p hsa-miR-382-3p hsa-miR-383-3p hsa-miR-384 hsa-miR-3910 hsa-miR-3915 hsa-miR-3918 hsa-miR-3921 hsa-miR-3924 hsa-miR-3926 hsa-miR-3928-3p hsa-miR-3929 hsa-miR-3934-5p hsa-miR-3938 hsa-miR-3940-3p hsa-miR-3942-3p hsa-miR-3943 hsa-miR-3944-5p hsa-miR-3972
hsa-miR-3975 hsa-miR-410-3p hsa-miR-411-3p hsa-miR-421 hsa-miR-423-5p hsa-miR-424-5p hsa-miR-425-5p hsa-miR-4253 hsa-miR-4255 hsa-miR-4270 hsa-miR-4283 hsa-miR-4284 hsa-miR-429 hsa-miR-4297 hsa-miR-4301 hsa-miR-4303 hsa-miR-4304 hsa-miR-4307 hsa-miR-4326 hsa-miR-4423-3p hsa-miR-4430 hsa-miR-4436a hsa-miR-4436b-3p hsa-miR-4439 hsa-miR-4441
hsa-miR-4450 hsa-miR-4452 hsa-miR-4463 hsa-miR-4477a hsa-miR-4477b hsa-miR-4478 hsa-miR-4481 hsa-miR-4482-3p hsa-miR-4483 hsa-miR-4486 hsa-miR-4495 hsa-miR-449a hsa-miR-449b-5p hsa-miR-449c-5p hsa-miR-4505 hsa-miR-4508 hsa-miR-450a-1-3p hsa-miR-450b-5p hsa-miR-4512 hsa-miR-4513 hsa-miR-4514 hsa-miR-4518 hsa-miR-451b hsa-miR-4524b-3p hsa-miR-4526
hsa-miR-4529-3p hsa-miR-4534 hsa-miR-455-3p hsa-miR-4632-5p hsa-miR-4634 hsa-miR-4640-5p hsa-miR-4642 hsa-miR-4649-3p hsa-miR-4651 hsa-miR-4653-5p hsa-miR-4659a-3p hsa-miR-4659b-3p hsa-miR-4660 hsa-miR-4664-5p hsa-miR-4667-5p hsa-miR-4668-5p hsa-miR-4669 hsa-miR-4670-3p hsa-miR-4675 hsa-miR-4680-3p hsa-miR-4680-5p hsa-miR-4685-5p hsa-miR-4691-3p hsa-miR-4692 hsa-miR-4693-3p
hsa-miR-4699-3p hsa-miR-4699-5p hsa-miR-4700-3p hsa-miR-4700-5p hsa-miR-4706 hsa-miR-4716-3p hsa-miR-4720-5p hsa-miR-4722-5p hsa-miR-4726-5p hsa-miR-4728-5p hsa-miR-4729 hsa-miR-4731-5p hsa-miR-4734 hsa-miR-4739 hsa-miR-4741 hsa-miR-4745-3p hsa-miR-4745-5p hsa-miR-4749-5p hsa-miR-4753-3p hsa-miR-4755-3p hsa-miR-4755-5p hsa-miR-4756-5p hsa-miR-4761-3p hsa-miR-4762-5p hsa-miR-4763-3p
hsa-miR-4767 hsa-miR-4768-5p hsa-miR-4770 hsa-miR-4778-3p hsa-miR-4778-5p hsa-miR-4779 hsa-miR-4781-5p hsa-miR-4783-3p hsa-miR-4795-3p hsa-miR-4795-5p hsa-miR-4799-3p hsa-miR-4802-3p hsa-miR-483-5p hsa-miR-484 hsa-miR-485-5p hsa-miR-486-3p hsa-miR-487a-3p hsa-miR-488-3p hsa-miR-495-3p hsa-miR-497-5p hsa-miR-5000-3p hsa-miR-5006-3p hsa-miR-5006-5p hsa-miR-5008-5p hsa-miR-5009-5p
hsa-miR-5011-5p hsa-miR-503-3p hsa-miR-504-5p hsa-miR-5047 hsa-miR-505-5p hsa-miR-506-3p hsa-miR-507 hsa-miR-5088-3p hsa-miR-5093 hsa-miR-511-3p hsa-miR-511-5p hsa-miR-512-3p hsa-miR-512-5p hsa-miR-5189-3p hsa-miR-518a-5p hsa-miR-5192 hsa-miR-519a-3p hsa-miR-519b-3p hsa-miR-519c-3p hsa-miR-519d-3p hsa-miR-520f-3p hsa-miR-526b-3p hsa-miR-527 hsa-miR-541-3p hsa-miR-542-5p
hsa-miR-544a hsa-miR-545-3p hsa-miR-548a-3p hsa-miR-548aa hsa-miR-548ac hsa-miR-548aj-5p hsa-miR-548ap-3p hsa-miR-548ar-3p hsa-miR-548as-3p hsa-miR-548at-3p hsa-miR-548at-5p hsa-miR-548aw hsa-miR-548ay-3p hsa-miR-548az-3p hsa-miR-548bb-3p hsa-miR-548d-3p hsa-miR-548d-5p hsa-miR-548e-3p hsa-miR-548e-5p hsa-miR-548f-3p hsa-miR-548f-5p hsa-miR-548g-5p hsa-miR-548h-3p hsa-miR-548t-3p hsa-miR-548x-5p
hsa-miR-548z hsa-miR-551b-5p hsa-miR-552-3p hsa-miR-557 hsa-miR-5581-5p hsa-miR-5582-3p hsa-miR-5588-5p hsa-miR-5680 hsa-miR-5681a hsa-miR-5683 hsa-miR-5688 hsa-miR-5692b hsa-miR-5692c hsa-miR-5696 hsa-miR-573 hsa-miR-5787 hsa-miR-579-3p hsa-miR-602 hsa-miR-6071 hsa-miR-6073 hsa-miR-6074 hsa-miR-6079 hsa-miR-608 hsa-miR-6083 hsa-miR-6085
hsa-miR-6088 hsa-miR-6089 hsa-miR-611 hsa-miR-6132 hsa-miR-6134 hsa-miR-615-3p hsa-miR-616-3p hsa-miR-623 hsa-miR-624-3p hsa-miR-625-5p hsa-miR-627-3p hsa-miR-636 hsa-miR-642a-3p hsa-miR-642b-3p hsa-miR-642b-5p hsa-miR-646 hsa-miR-647 hsa-miR-651-3p hsa-miR-6511a-5p hsa-miR-6514-3p hsa-miR-654-5p hsa-miR-661 hsa-miR-664a-3p hsa-miR-664b-3p hsa-miR-670-5p
hsa-miR-671-5p hsa-miR-6716-5p hsa-miR-6719-3p hsa-miR-6721-5p hsa-miR-6722-3p hsa-miR-6730-3p hsa-miR-6730-5p hsa-miR-6731-3p hsa-miR-6731-5p hsa-miR-6733-5p hsa-miR-6734-3p hsa-miR-6735-5p hsa-miR-6737-5p hsa-miR-6739-5p hsa-miR-6742-5p hsa-miR-6743-3p hsa-miR-6745 hsa-miR-6746-3p hsa-miR-6746-5p hsa-miR-6747-5p hsa-miR-6748-5p hsa-miR-6752-3p hsa-miR-6753-5p hsa-miR-6754-5p hsa-miR-6756-5p
hsa-miR-6757-5p hsa-miR-6759-3p hsa-miR-6763-5p hsa-miR-6766-5p hsa-miR-6767-5p hsa-miR-6768-5p hsa-miR-6769a-5p hsa-miR-6769b-5p hsa-miR-6777-5p hsa-miR-6778-5p hsa-miR-6779-5p hsa-miR-6780a-5p hsa-miR-6783-5p hsa-miR-6785-5p hsa-miR-6788-5p hsa-miR-6794-5p hsa-miR-6797-5p hsa-miR-6798-5p hsa-miR-6799-5p hsa-miR-6805-5p hsa-miR-6807-5p hsa-miR-6808-5p hsa-miR-6809-3p hsa-miR-6811-3p hsa-miR-6812-5p
hsa-miR-6813-5p hsa-miR-6817-3p hsa-miR-6819-5p hsa-miR-6825-5p hsa-miR-6828-3p hsa-miR-6828-5p hsa-miR-6832-3p hsa-miR-6833-3p hsa-miR-6835-3p hsa-miR-6836-5p hsa-miR-6837-5p hsa-miR-6838-5p hsa-miR-6842-3p hsa-miR-6850-3p hsa-miR-6855-3p hsa-miR-6857-3p hsa-miR-6857-5p hsa-miR-6861-5p hsa-miR-6868-5p hsa-miR-6871-5p hsa-miR-6873-3p hsa-miR-6873-5p hsa-miR-6875-3p hsa-miR-6875-5p hsa-miR-6877-5p
hsa-miR-6878-5p hsa-miR-6879-5p hsa-miR-6882-3p hsa-miR-6883-5p hsa-miR-6884-5p hsa-miR-6885-3p hsa-miR-6887-5p hsa-miR-6889-5p hsa-miR-6893-5p hsa-miR-6895-5p hsa-miR-7-5p hsa-miR-7106-5p hsa-miR-7110-3p hsa-miR-7112-5p hsa-miR-7113-5p hsa-miR-7151-3p hsa-miR-7154-3p hsa-miR-7155-5p hsa-miR-7158-5p hsa-miR-7159-3p hsa-miR-7159-5p hsa-miR-7160-3p hsa-miR-7162-3p hsa-miR-760 hsa-miR-767-3p
hsa-miR-769-3p hsa-miR-7843-5p hsa-miR-7845-5p hsa-miR-7853-5p hsa-miR-7856-5p hsa-miR-7974 hsa-miR-7977 hsa-miR-8058 hsa-miR-8064 hsa-miR-8082 hsa-miR-8083 hsa-miR-8084 hsa-miR-8085 hsa-miR-8089 hsa-miR-8485 hsa-miR-874-5p hsa-miR-877-3p hsa-miR-877-5p hsa-miR-892c-5p hsa-miR-92a-2-5p hsa-miR-92a-3p hsa-miR-93-5p hsa-miR-939-5p hsa-miR-940 hsa-miR-9500
hsa-miR-98-5p hsa-miR-99a-5p
